# dendritic spine head

Organism: Mus musculus
Source: Gene Ontology annotations
Aspect: cellular component
Evidence codes: IEA electronic annotation; ISO sequence orthology; ISS sequence or structural similarity

Distal part of the dendritic spine, that carries the post-synaptic density.

Genes annotated directly (2):
- Gper1 (G protein-coupled estrogen receptor 1): located in, ISS; ISO
- Srgap2 (SLIT-ROBO Rho GTPase activating protein 2): located in, ISS; ISO

Genes annotated directly: located in, ISO; IEA (4):
- Ppp1r9b (protein phosphatase 1, regulatory subunit 9B)
- Tacr3 (tachykinin receptor 3)
- Nrgn (neurogranin)
- Rgs7bp (regulator of G-protein signalling 7 binding protein)

Genes annotated directly: located in, ISO (12):
Dnm3, Cttn, Ppp1r1b, Fmr1, Grip1, Syne1, Drd1, Atp1a3, Cacna1s, Hpca, Gria2, Fus

Identifier: GO:0044327
Parent terms: is a cellular anatomical structure; part of dendritic spine
